# ether lipid metabolic process

Organism: Gallus gallus
Source: Gene Ontology annotations
Aspect: biological process
Evidence codes: IBA biological aspect of ancestor; IEA electronic annotation

The chemical reactions and pathways involving ether lipids, lipids that contain (normally) one lipid alcohol in ether linkage to one of the carbon atoms (normally C-1) of glycerol.

Genes annotated directly (2):
- AGMO (alkylglycerol monooxygenase): involved in, IBA; IEA
- NCEH1 (neutral cholesterol ester hydrolase 1): involved in, IEA

Further genes annotated to more specific terms (8):
- PLA2G10 (phospholipase A2 group X)
- PLA2G4A (phospholipase A2 group IVA)
- PEX7 (peroxisomal biogenesis factor 7)
- PLA2G7 (phospholipase A2 group VII)
- GNPAT (glyceronephosphate O-acyltransferase)
- SELENOI (selenoprotein I)
- PEDS1 (plasmanylethanolamine desaturase 1)
- FAR1 (fatty acyl-CoA reductase 1)

Identifier: GO:0046485
Synonyms: ether lipid metabolism
Parent terms: is a lipid metabolic process
Child terms with annotated genes: ether lipid biosynthetic process (6); platelet activating factor metabolic process (3)
